# carotid body

Organism: Mus musculus
Source: Alliance of Genome Resources curated wild-type expression
Aspect: anatomical structure

Genes expressed here (7):
- Epas1 (endothelial PAS domain protein 1): (TS28, knock-in reporter) PMID:9808618
- Fgfr2 (fibroblast growth factor receptor 2): (TS26, immunohistochemistry) PMID:18177855
- Frs2 (fibroblast growth factor receptor substrate 2): (TS26, immunohistochemistry) PMID:18177855
- Npy (neuropeptide Y): (TS26, immunohistochemistry) PMID:12074562
- Th (tyrosine hydroxylase): (TS26, immunohistochemistry) PMID:18177855; (TS26, immunohistochemistry) PMID:12074562
- Tubb3 (tubulin, beta 3 class III): (TS26, immunohistochemistry) PMID:22689348; (TS26, immunohistochemistry) PMID:12074562
- Uchl1 (ubiquitin carboxy-terminal hydrolase L1): (TS26, immunohistochemistry) PMID:18177855; (TS26, immunohistochemistry) PMID:12074562

Identifier: EMAPA:19211
Parent terms: part of carotid artery
